# female breast cancer

Organism: Homo sapiens
Source: Rat Genome Database disease ontology annotations
Evidence codes: IAGP association of genotype and phenotype; IEP expression pattern; ISO sequence orthology

A breast cancer that develops from breast tissue in females.

Genes annotated directly (9):
- FANCI (FA complementation group I): susceptibility, IAGP PMID:30303537
- MAST1 (microtubule associated serine/threonine kinase 1): susceptibility, IAGP PMID:30303537
- PALB2 (partner and localizer of BRCA2): susceptibility, IAGP PMID:30303537
- RTEL1 (regulator of telomere elongation helicase 1): susceptibility, IAGP PMID:30303537
- CTCF (CCCTC-binding factor): disease progression, IAGP PMID:32435142; IEP PMID:32435142
- CHEK2 (checkpoint kinase 2): susceptibility, IAGP PMID:30303537
- ATM (ATM serine/threonine kinase): susceptibility, IAGP PMID:30303537
- FES (FES proto-oncogene, tyrosine kinase): onset, ISO PMID:15867340
- POLH (DNA polymerase eta): susceptibility, IAGP PMID:30303537

Further genes annotated to more specific terms (1):
- FGFR2 (fibroblast growth factor receptor 2)

Identifier: DOID:0050671
Parent terms: is a breast cancer
Child terms with annotated genes: female breast carcinoma (1)
